Organism: Homo sapiens
Source: Enrichr library DisGeNET
Set type: genes associated with a disease
Resource: https://www.disgenet.org

Genes (55):
- HSPA4 (heat shock protein family A (Hsp70) member 4)
- TLR9 (toll like receptor 9)
- CPB2 (carboxypeptidase B2)
- CRK (CRK proto-oncogene, adaptor protein)
- SYK (spleen associated tyrosine kinase)
- PPP1R1A (protein phosphatase 1 regulatory inhibitor subunit 1A)
- GRAP2 (GRB2 related adaptor protein 2)
- IL6ST (interleukin 6 cytokine family signal transducer)
- IL10 (interleukin 10)
- FOXP3 (forkhead box P3)
- LGALS9 (galectin 9)
- SOAT1 (sterol O-acyltransferase 1)
- MIR451A (microRNA 451a)
- HSPD1 (heat shock protein family D (Hsp60) member 1)
- IL17A (interleukin 17A)
- PART1 (prostate androgen-regulated transcript 1)
- PLD1 (phospholipase D1)
- CCL25 (C-C motif chemokine ligand 25)
- CCR9 (C-C motif chemokine receptor 9)
- IL6 (interleukin 6)
- TNFRSF14 (TNF receptor superfamily member 14)
- GNE (glucosamine (UDP-N-acetyl)-2-epimerase/N-acetylmannosamine kinase)
- IL7 (interleukin 7)
- AIMP2 (aminoacyl tRNA synthetase complex interacting multifunctional protein 2)
- AHSA1 (activator of HSP90 ATPase activity 1)
- TNFSF14 (TNF superfamily member 14)
- CPN1 (carboxypeptidase N subunit 1)
- AHR (aryl hydrocarbon receptor)
- ISG20 (interferon stimulated exonuclease gene 20)
- IL1B (interleukin 1 beta)
- CCR6 (C-C motif chemokine receptor 6)
- FLT1 (fms related receptor tyrosine kinase 1)
- IL2RA (interleukin 2 receptor subunit alpha)
- TLR2 (toll like receptor 2)
- ARHGAP35 (Rho GTPase activating protein 35)
- TNF (tumor necrosis factor)
- TNFSF13B (TNF superfamily member 13b)
- STAT3 (signal transducer and activator of transcription 3)
- TLR4 (toll like receptor 4)
- HSPA14 (heat shock protein family A (Hsp70) member 14)
- RBM45 (RNA binding motif protein 45)
- ZAP70 (zeta chain of T cell receptor associated protein kinase 70)
- FLT3 (fms related receptor tyrosine kinase 3)
- MAPK14 (mitogen-activated protein kinase 14)
- TNFSF18 (TNF superfamily member 18)
- CPB1 (carboxypeptidase B1)
- VPREB1 (V-set pre-B cell surrogate light chain 1)
- ITGAM (integrin subunit alpha M)
- PECAM1 (platelet and endothelial cell adhesion molecule 1)
- MAPK1 (mitogen-activated protein kinase 1)
- POLDIP2 (DNA polymerase delta interacting protein 2)
- LRPPRC (leucine rich pentatricopeptide repeat containing)
- HLA-DRB1 (major histocompatibility complex, class II, DR beta 1)
- RNF19A (ring finger protein 19A, RBR E3 ubiquitin protein ligase)
- TNFAIP6 (TNF alpha induced protein 6)

Set: Autoimmune arthritis
